Compound: DIECKOL
Species: Homo sapiens
Database: Probes & Drugs

Targets (5):
- ACHE (acetylcholinesterase (Yt blood group)): biochemical pActivity 4.63
- BACE1 (beta-secretase 1): biochemical pActivity 5.74
- BCHE (butyrylcholinesterase): biochemical pActivity 5.6
- PPO2: biochemical pActivity 4.7
- REP: biochemical pActivity 5.57; cellular pActivity 4.17
